Gene list: SCMC-RM2
Species: Homo sapiens
Database: Enrichr library DepMap CRISPR GeneDependency CellLines 2023
Set type: genes whose CRISPR knockout reduces the fitness of a cancer cell line
Resource: https://depmap.org/

Genes (509):
AARS2, ABHD15, ACD, ACSL3, ADAT2, ADSS2, AIPL1, AKIRIN1, AMBRA1, ANGEL2, ANKH, ANKRD17, AQP7, ARHGAP21, ARID2, ARPC5, ARPP19, ASB6, ASF1B, ASNS, ATG12, ATIC, ATP1B3, ATP23, ATP2B4,
ATP5ME, ATP5PO, ATXN2L, ATXN7L3, BAP1, BARD1, BBLN, BDH2, BMF, BOD1L1, BPNT1, BRCA1, BRCA2, BRD7, BRIP1, BTAF1, C17orf58, C1orf74, C1QBP, C2orf68, C8orf33, CA5A, CAD, CARM1, CASZ1,
CCL1, CDK10, CDK6, CDKN2AIP, CDS2, CENPF, CENPX, CEP131, CEP135, CHAMP1, CHD7, CHD8, CHRNG, CIRSR, CKS2, CNOT11, CNOT9, CNTN2, COA3, COA7, COG6, COIL, COQ2, COX11, COX4I1,
CPAMD8, CR1L, CRAMP1, CSH2, CTBP2, CTXN1, CYC1, DAP, DAZAP1, DCAF6, DCPS, DDX1, DEPDC1, DHODH, DICER1, DIP2B, DLD, DLL1, DNAAF5, DNAJA1, DNAJB11, DPH2, DSCC1, DSTYK, DYNLT1,
EBI3, EED, EIF4E2, EIF4H, ELL3, EMC1, EMC2, EMC4, EMC6, ENPP7, EP300, EPOP, ERCC4, EXO1, EXOC8, EXTL2, EZH2, FAAP100, FAAP24, FAM229A, FAM50A, FANCA, FANCD2, FANCF, FANCM,
FARS2, FBLIM1, FBXL14, FBXL17, FBXW7, FCHO2, FCMR, FDFT1, FDX1, FKBP1A, FLVCR1, FOXRED1, FURIN, GABRA5, GALNT2, GARIN4, GART, GATAD1, GATAD2A, GATB, GCN1, GCSH, GLIPR1L1, GLRX5, GNPNAT1,
GOLGA8M, GOLGA8N, GPATCH2, GRAMD2A, GUCA2A, H1-2, HAPLN2, HDAC2, HEMK2, HEXIM1, HIGD2A, HMGN1, HNRNPA1, HNRNPA2B1, HSD17B12, HTT, HUS1, IDH3A, IGF1R, IKBKE, IMMT, IMPDH2, INHBE, INS, INTS10,
INTS15, IRF6, IRS1, IRS2, ITCH, ITPK1, KAT2A, KAT7, KCTD10, KDM5A, KIAA1143, KIF18B, KLF16, KLF7, KLHDC8A, KNTC1, KPNA2, KRT28, KRTAP10-9, KRTAP5-1, LARP7, LCE3A, LCN6, LGALS3BP, LGALS9B,
LIAS, LIG1, LIMD2, LLPH, LMTK1, LRRC73, LRRN2, LSM12, LTN1, LZTR1, MAPK1IP1L, MAST2, MBD3, MBTD1, MCMBP, MCRIP1, MCTP1, MDH2, MDM2, MECR, MED13L, MED15, MED19, MED7, MEGF10,
MEMO1, METTL1, MICOS10, MIPEP, MMGT1, MPZL1, MRM2, MRPL50, MRPS25, MRPS26, MRPS35, MRPS6, MTARC2, MTHFD1, MTRF1L, MUC20, MXRA7, MYCN, MYO1H, MYOD1, MYOG, MZF1, NAA35, NACA2, NAMPT,
NDE1, NDUFA13, NDUFA6, NDUFA8, NDUFB11, NDUFB4, NDUFB6, NENF, NF2, NFATC2IP, NFKBIE, NFRKB, NIPBL, NISCH, NME2, NMNAT1, NPB, NSMCE1, NSUN4, NUTM2A, NWD1, NXT1, OGA, OR13C4, OR1D5,
OR1E2, OR2C3, OR2T2, OR4D1, OR4D2, OR7G2, OR7G3, OR8A1, OST4, OVCA2, OXSM, P3H1, PABIR1, PAGR1, PAQR6, PARL, PAX3, PAXIP1, PBX2, PCMTD2, PDCD5, PDCD6IP, PDGFRA, PDHA1, PDHB,
PDS5A, PDZK1IP1, PEF1, PET117, PGBD2, PHC1, PHF12, PIAS1, PIGH, PIK3CA, PIMREG, PKHD1, PLEKHM1, PLG, PLXNA2, PNKP, POLH, POLQ, POLR2M, POT1, POU1F1, PPA2, PPIH, PPM1D, PRDM10,
PRDM12, PRDX2, PRKRIP1, PRMT2, PRORP, PROS1, PROX1, PRPF39, PRPS2, PRR7, PSMD9, PSMG1, PSTK, PTAR1, PTDSS1, PTGER3, PTTG1, PUS1, PYURF, QKI, QRICH1, RAB5C, RABIF, RAC3, RARA,
RARS2, RBM10, RBPJ, RBSN, RCC1L, RCOR1, REV1, RFC1, RFK, RFWD3, RHBDF1, RICTOR, RILPL2, RLIM, RNASEH2C, RNF168, RPIA, RPP25L, RPS6KC1, RPUSD4, RRAGA, RSAD1, RSRC2, RTTN, SAYSD1,
SBK1, SCAI, SCG5, SDF2L1, SDHB, SEC23IP, SELENOO, SEMA6B, SEPHS2, SEPSECS, SETD2, SETDB1, SGCE, SH3BP5L, SIGLEC11, SINHCAF, SIVA1, SLC25A1, SLC25A10, SLC25A22, SLC25A28, SLC25A38, SLC25A51, SLC30A9, SLC38A2,
SLC3A2, SLC60A1, SLC7A11, SLX9, SMG8, SMIM17, SMIM3, SMS, SNORC, SNRNP48, SOCS5, SOX8, SOX9, SPATA45, SPRY4, SRD5A3, SREBF2, SREK1, SRI, SSBP3, STAG2, STEAP3, STN1, STX10, SUPT7L,
SURF4, SUZ12, SYNCRIP, SYT2, TACC3, TADA1, TADA2A, TADA2B, TAF5L, TAF6L, TAOK1, TATDN3, TCF12, TCF25, TCF3, TECR, TEDC2, TEFM, TEN1, TFAP2B, THAP5, THOC6, TIPRL, TKT, TLCD1,
TMEM230, TMEM44, TMEM81, TMSB10, TMX2, TNKS, TOR1AIP2, TOR2A, TOX4, TPH2, TRAF3IP3, TRIM61, TRNAU1AP, TRPM5, TSC22D2, TUBB4B, TUBE1, TWF1, TXNRD1, UBE2O, UBE2Q1, UBE2S, UCHL5, UMPS, UQCRB,
UQCRQ, VPS4A, VPS52, VPS54, VTI1B, WARS2, WDR4, WDR87, WDR88, WHAMM, XRCC1, XRCC2, XRCC4, YJEFN3, YPEL1, ZBED6, ZBTB18, ZBTB7A, ZC3H4, ZDHHC17, ZEB2, ZMIZ1, ZMYND8, ZNF185, ZNF217,
ZNF236, ZNF469, ZNF511, ZNF658, ZNF687, ZNF695, ZNHIT1, ZSWIM7, ZZEF1
